Organism: Homo sapiens
Source: Harmonizome dataset HuGE Navigator Gene-Phenotype Associations
Set type: phenotype
Association: gene-phenotype associations by automated GWAS curation
Measurement: genetic association by text-mining

Genes (21):
ACE APOE BCL2 COMT CXCL8 EPO HLA-DRB1 HLA-DRB3 HLA-DRB4 HLA-DRB5 IL10 IL6 KLK1 LTA MPO SERPINA4 SUFU TGFB1 TNF VDR VEGFA

Set: Acute Kidney Injury
Sudden loss of renal function, as manifested by decreased urine production, and a rise in serum creatinine or blood urea nitrogen concentration (azotemia). (Human Phenotype Ontology, HP_0001919)
